Organism: Homo sapiens
Source: Enrichr library Elsevier Pathway Collection
Set type: genes taking part in a curated pathway
Resource: http://www.transgene.ru/disease-pathways/

Genes (14):
ARL6, BBS1, BBS10, BBS12, BBS2, BBS4, BBS5, BBS7, BBS9, CEP290, MKKS, MKS1, TRIM32, TTC8

Gene list: Genes with Mutations Associated with Bardet-Biedl Syndrome and Retinitis Pigmentosa
